Gene list: TG(20:0/20:3n6/18:1(9Z))
Species: Homo sapiens
Database: Harmonizome dataset HMDB Metabolites of Enzymes
Link: http://www.hmdb.ca/metabolites/HMDB45951
Set type: metabolite
Association: protein-metabolite associations by manual literature curation
Measurement: association by literature curation

Genes (34):
- CPT2 (carnitine palmitoyltransferase 2)
- APOC3 (apolipoprotein C3)
- LPL (lipoprotein lipase)
- PNLIP (pancreatic lipase)
- APOA5 (apolipoprotein A5)
- PNLIPRP1 (pancreatic lipase related protein 1)
- APOA4 (apolipoprotein A4)
- LIPC (lipase C, hepatic type)
- CPT1B (carnitine palmitoyltransferase 1B)
- APOA1 (apolipoprotein A1)
- MOGAT1 (monoacylglycerol O-acyltransferase 1)
- APOE (apolipoprotein E)
- PNPLA4 (patatin like domain 4, phospholipase and triacylglycerol lipase)
- LIPE (lipase E, hormone sensitive type)
- CES1 (carboxylesterase 1)
- SLC27A1 (solute carrier family 27 member 1)
- P4HB (prolyl 4-hydroxylase subunit beta)
- CETP (cholesteryl ester transfer protein)
- MOGAT3 (monoacylglycerol O-acyltransferase 3)
- LIPA (lipase A, lysosomal acid type)
- MGLL (monoglyceride lipase)
- PLB1 (phospholipase B1)
- CD36 (CD36 molecule (CD36 blood group))
- MTTP (microsomal triglyceride transfer protein)
- APOB (apolipoprotein B)
- DGAT2 (diacylglycerol O-acyltransferase 2)
- MOGAT2 (monoacylglycerol O-acyltransferase 2)
- CPT1A (carnitine palmitoyltransferase 1A)
- LIPF (lipase F, gastric type)
- CEL (carboxyl ester lipase)
- PNLIPRP2 (pancreatic lipase related protein 2 (gene/pseudogene))
- DGAT1 (diacylglycerol O-acyltransferase 1)
- LIPG (lipase G, endothelial type)
- PNPLA3 (patatin like domain 3, 1-acylglycerol-3-phosphate O-acyltransferase)
